# autosomal dominant hypocalcemia

Organism: Mus musculus
Source: Alliance of Genome Resources disease annotations
Evidence codes: IEA electronic annotation

A metal metabolism disorder characterized by autosomal dominant inheritance of variable degrees of hypocalcemia with normal to low levels of parathyroid hormone.

Associated genes (6):
- Bglap2 (bone gamma-carboxyglutamate protein 2): marker via orthology, IEA based on Bglap (Rno)
- Pth (parathyroid hormone): marker via orthology, IEA based on Pth (Rno)
- Amelx (amelogenin, X-linked): marker via orthology, IEA based on Amelx (Rno)
- Bglap3 (bone gamma-carboxyglutamate protein 3): marker via orthology, IEA based on Bglap (Rno)
- Bglap (bone gamma carboxyglutamate protein): marker via orthology, IEA based on Bglap (Rno)
- Casr (calcium-sensing receptor): implicated via orthology, IEA based on CASR (Hsa)

Further genes annotated to more specific terms (2):
- Fam111a (family with sequence similarity 111, member A)
- Gna11 (guanine nucleotide binding protein, alpha 11)

Identifier: DOID:0090109
Synonyms: HYPOC
Parent terms: is a autosomal dominant disease; is a metal metabolism disorder; is a Hypocalcemia
Child terms with annotated genes: Kenny-Caffey syndrome type 2 (1); autosomal dominant hypocalcemia 1 (1); autosomal dominant hypocalcemia 2 (1)
